Gene list: TG(24:1(15Z)/20:5(5Z,8Z,11Z,14Z,17Z)/18:4(6Z,9Z,12Z,15Z))
Species: Homo sapiens
Database: Harmonizome dataset HMDB Metabolites of Enzymes
Link: http://www.hmdb.ca/metabolites/HMDB52343
Set type: metabolite
Association: protein-metabolite associations by manual literature curation
Measurement: association by literature curation

Genes (34):
APOA1, APOA4, APOA5, APOB, APOC3, APOE, CD36, CEL, CES1, CETP, CPT1A, CPT1B, CPT2, DGAT1, DGAT2, LIPA, LIPC, LIPE, LIPF, LIPG, LPL, MGLL, MOGAT1, MOGAT2, MOGAT3,
MTTP, P4HB, PLB1, PNLIP, PNLIPRP1, PNLIPRP2, PNPLA3, PNPLA4, SLC27A1
